Factor: Ssrp1 (structure specific recognition protein 1)
Species: Mus musculus
Database: ChIP-Atlas target genes
Method: ChIP-seq peaks within 1 kb of the transcription start site, averaged over public experiments; at most 1,000 genes are listed

Genes ranked by mean peak score (1000):
H4f16, H3c6, Sfi1, H3c3, H4c3, H3c15, H3c14, H2ac19, H2ac18, H4c14, Sspn, H4c4, Gtf3c6, H3c7, H1f3, Agbl5, H2bc18, H4c8, H3c13, H4c11, BC107364, H2bc4, H2ac6, Rps29, H4c12,
Hmgn2, H3c10, Zfp978, Snapc5, Dynlt2a2, Dynlt2a3, H4c17, Ppp2r5c, Irf1, Ermardl2, H4c9, Dnajb14, H4c1, Ndufs7, H2bc21, H2ac21, H2ac20, H4c18, Tcte3, H3c1, H2bc12, H2ac12, Ermardl1, H1f2, H2bc24,
H2bc23, H2ac24, H2ac23, Ccdc107, H1f5, Zc3h10, Rpl41, Eif1, Polg2, Alg8, Dapk3, H3c2, Eef1a1, Klf7, Mtf1, Map2k2, Ppp1r10, Alyref2, Cyth2, Phf10, H4c6, Vps4a, H3c11, Cyb5r1, H2ax,
Bcam, Klf11, Rab11b, H2bc8, H2ac8, Cst3, Gm3667, Dennd6a, Rubcn, Fyttd1, B3galt4, Setd5, H2bc6, Zbtb37, Stmn1, 2610042L04Rik, Zbtb21, Zfp963, Fubp3, Prdx1, Tmem117, Parp2, Trp53inp2, H3c8, Zfp868,
Nup35, H2bc3, Hjurp, A730008H23Rik, Mthfd2, Med7, H2bc11, H2ac11, H3c4, Oaz1, Ppia, Zfp869, Erdr1x, Dux, Hspa8, Itpk1, Ncapd2, Mrpl51, Acot9, Pdf, H2ac25, Eapp, Rmi2, Dnpep, Hsp90aa1,
H2ac4, Klhl24, Slc36a1, Rps20, Cox6b2, Snrpa, BC024978, Nucleolin, Plcg1, Specc1, Dazap1, Ell, Immt, Pemt, Gm2237, Etfrf1, Dnai7, Kat7, Zfp672, Il17rd, Dnajb12, Rps12, Mat2a, Chgb, Asxl1,
1810009A15Rik, Slc3a2, Lmln, Dennd6b, Prpsap2, H2bc9, Vps36, Cpe, Man2c1, Thg1l, Urgcp, Gmnn, H1f4, H3f3b, Elmo3, H2bc13, H2ac13, H2bc15, H2ac15, Pole4, Lipt2, Zfpl1, Cdca5, Gramd2a, Mcph1,
H2bc7, H2ac7, Xtbd1, Fut8, Zfp433, Gm32687, Anapc5, Rap2a, Nfyc, H2bc22, H2ac22, Inpp5e, Pkmyt1, Asmt, Tex14, Zfp268, Smarca5, Hint3, Pkp2, Pym1, B3gnt9, Ermard, Abcg2, H4c2, Fnta,
Ash2l, AU041133, Nat10, Rpl12, Lrsam1, Hmgb2, Mgat1, Atg10, Svop, Tmsb10, Ap1g1, Tuba1b, Zfp991, Pnp, Ptov1, Rpl22l1, Ppp2r5a, Them4, Mtf2, H1f1, Fus, Asah1, G3bp1, Rfx1, Rbm14,
Gm21992, Rpl36, Gcn1, Ftl1, BC031181, 1810030O07Rik, Cacng2, Arl15, Zfp706, Ing5, Rplp1, Rcn2, Fblim1, Slc25a39, Npm1, Cse1l, Rpl3, Rpl5, Ints10, P2rx4, Cisd3, Aldh3a2, Lsm6, Eci1, Ccdc9,
Rpl17, Pex39, Usp30, Wdr41, Fam227b, Dtwd1, Gm13285, Hsp90ab1, Gm3739, Sema3c, Ttc14, Sirt7, Cfap418, Znfx1, Canx, Gm33989, Endog, Ncoa4, Mrpl39, Dstyk, Gpr160, Mtg1, Mtmr7, Cenpu, Rps11,
Zranb1, Gabpb2, Chek1, Triobp, Rps3a1, Knl1, Elk4, Patj, Polr2a, Dnajc1, Neto2, 2310033P09Rik, Rpl13, Hps3, Exosc8, Alg5, Kdg4, Secisbp2, Mmaa, Dtwd2, Zfp143, Pex7, Pts, Sfxn5, Tango6,
Epc1, Tmf1, Bbs2, Tmem41b, Slc16a9, Fam89b, Zfp1, Gfod2, Nfe2l1, A830018L16Rik, Mapk9, Rab8a, Apc2, Sgk3, Scyl1, Zfp948, Phykpl, Rab33b, Polr3b, Zc3h6, Rapgef6, Ccdc88a, Cox20, Zfp438, Prmt3,
Zkscan8, Ulk2, Snx15, Atf4, Dnaja1, Gorasp2, Ckap2, Zfp119b, Izumo2, Mageb3, Ctdspl2, Rps6, Rpl9, Lias, Mrps28, Pfkl, Mt2, Hmox1, Crtap, Iqgap1, Brwd1, Lnpep, Tia1, Zfp786, Cdh24,
Casc3, Ing1, Eif4a1, Vdac3, Tmx3, Actb, Itfg2, Mnd1, Zfp882, Srcap, Lrrc36, Kctd19, Trim41, Spice1, Dhodh, Nop58, Cpsf1, Nid2, Wbp4, Elf1, Klf1, Osbpl1a, Asns, Chd1l, Ca13,
Zfp119a, Zfp57, Gm13290, Gm13289, Hexb, Cirbp, Ogfod1, Nudt21, Zfp687, Mpp7, Vps26c, Exoc2, Tbc1d9, Ulk3, Piezo1, Prrg4, Hemk2, Frg2f1, Foxj3, Ago3, Uchl1, Ctxn1, Pou2f1, E2f8, Cnot8,
Zfp202, Colgalt1, Rad54l2, Sumf2, Znrf1, Resf1, Nup93, Btbd8, Rps13, Spmap1, Pgpep1, Napepld, Rbpj, Epn1, Rpl23, Cast, Kat8, Sgf29, Pak2, Nedd4l, Nae1, Ca7, Abca3, Smim8, Gpr19,
Sdha, Ccdc127, Tst, Tlcd3a, Mpst, Pofut4, Spata33, Chmp1a, Ist1, Letm2, Gcat, Secisbp2l, Commd1, Hnrnpm, Dck, Agl, Mov10, Cfap20, Pstk, Pard3, Ark2n, Rbm4b, Pcyt1a, Gm10406, Synj1,
Mrps33, Ggct, Nsun6, Clcc1, Arl5b, Ermp1, Ddx5, Sptan1, Ubc, Dhrs13, Tlcd5, Jpt1, Col23a1, Nfat5, Matcap2, Rps15a, Rabggta, Mphosph9, Mtrfr, Rnpc3, Agpat2, Ipo7, Adam19, Naa16, Srd5a3,
Hyls1, Bloc1s1, Cdc42se2, Usp48, Rap2b, Ccdc126, Serinc3, Exosc6, Pop7, Arl6ip1, Vwa8, Exoc6b, Lysmd3, Scoc, Aff4, Rsph3b, Miso1, Slc35f4, Rnf13, Birc6, Abca17, Hoxb9, Ptpn2, Med16, Shb,
Fbxo5, Snapin, Hpgd, Trmo, Gtf2a2, Rpl10a, Sft2d3, Atp1b1, Vdac1, Slc43a2, Dhps, Acss2, Zfp866, Gins3, Zfp959, Cd55, Cops3, Neurl4, 2810408A11Rik, Zfp994, Klhl36, Prmt9, Ccng1, Phkb, Itfg1,
Pcbd2, Mthfs, Cdc16, Shmt1, Rps6ka5, Arhgap28, Pgk1, Zfp964, Ifrd1, Ubxn6, Rgcc, Rnf14, Poglut3, Wdsub1, Rex1bd, Rasgef1a, Mllt1, Fam222b, Srsf6, Zfp90, Icam4, Arhgap29, Csgalnact2, Seh1l, Dpy30,
Tra2b, Rab39a, Trmt10a, Dguok, Tmem179b, Cox16, Nubpl, Lrp1, Palld, Pycard, St3gal2, Erc1, Cnpy1, Sphk2, Limk2, Rpl7a, Med22, Cep95, Zfp873, Klf6, Scg3, Mttp, Zfp319, Usb1, Tmem106a,
Ccdc68, Saysd1, Rpl26, Hlcs, Riok2, Schip1, Ube3c, Marveld2, Idh1, Wdr62, Msi1, Ebpl, Rfc4, Slc29a2, Pigl, Nin, Ncor1, Thoc1, Vps37c, Dcaf10, Aars2, Ubb, Hnrnph1, Ccdc15, Ywhah,
Fra10ac1, Coq3, Capn7, Acyp2, Rdh13, Btbd10, Zdhhc2, Ddhd2, Cnnm2, Btbd6, Wipi1, Trpm4, Armh4, Kxd1, Nsmce4a, Ndufaf5, Hsd11b2, Esf1, Zfp996, Tfrc, Cox7c, Tprkb, Nat8f1, Nupr2, Hdlbp,
Atp6v1h, Nek3, Cnih4, Rnf225, Fgf4, Zfp984, Tmod3, Nras, BC024063, Zfp148, Dhx9, Calr, Eogt, Akap13, Psph, Mnat1, Cct6a, Ints4, Rpl24, Wwox, 1110004F10Rik, Dsg2, Rdm1, Hddc2, Frrs1,
Taf1d, Nr1h2, Abcc5, Bkgd, C2cd2, Plekhf2, Letmd1, Adnp, Gm3752, Coprs, Tsen15, Rad54b, Zfand6, Slc25a13, Ndufa12, Sp7, Cox18, Nubp1, Ldlr, Smtnl2, Dtd2, Cystm1, Imp3, Acp6, Taf4b,
Ppp2r3d, Atpaf1, Gpx1, Cnot1, Avl9, Spc25, Pm20d2, Edc4, Rif1, Haus4, Dpy19l4, Cltc, Trnau1ap, Ube3d, Eef1akmt2, Dnm1l, Hint1, Fam133b, Nsfl1c, Mob1a, Hibch, Cep72, Dtd1, Crlf3, Zfp639,
Nol7, Hook2, Mme, Fa2h, Mtmr10, Kctd5, Sgms1, Gdf1, Cdc14b, Amdhd2, Hnrnpab, Donson, Tmem230, E2f5, Ctsc, Pdcl, Glul, Etaa1, Prickle1, Gm2a, Adam22, Rack1, Hpf1, Fis1, Rhot1,
Tpd52, Med11, Arl4a, Slc9d1, Dcun1d2, Zfp74, Sptlc2, Phactr4, Washc2, Ptpdc1, Ipp, Septin2, Stmn2, Gins4, Dusp3, Xxylt1, B9d1, Strn, Rpl11, Msmo1, Pak1, Dcp1a, Srek1, Nckap1, Atp1b3,
Tsc22d1, Rpl15, Ndrg3, Mkrn2, Selenon, Znhit2, Serping1, Pip4k2b, Mfn1, Fbxo22, Sde2, Pcnt, Birc2, Tvp23b, Arl2bp, Naxd, Cars2, Pbk, Fitm2, Timmdc1, Cercam, Bnip2, Opa3, Nt5m, Tubb3,
Mmadhc, Fem1b, Pyurf, Maml1, Cdkn2b, Atp13a1, Atf7ip, Zkscan17, Timm44, Zscan25, Rps2, Nxf1, Myrf, Srp19, Dync1h1, Rerg, Nabp1, Evi5, Ddx39a, Zfp748, Zfp41, Rnf34, Pole2, Mapkbp1, Dapk2,
Malsu1, Sugp2, Rrs1, Armc6, Rtn4, Ankrd10, Tmem222, Plpbp, Tesk2, Pcnx4, Gtf2e2, Nfkbiz, Gadd45gip1, Fbxo15, Tmem192, Terb1, Tbc1d9b, Nkiras1, Nup62, Il4i1b, Cdkn2aip, Brpf3, Atf5, Rbm45, Ptp4a2,
Ubap2, Champ1, Zpbp, Sgo1, Otud4, Nr2c2ap, Hmgxb4, Fam161a, Tubb4b, Pdk1, Fam117a, Cep112, Cox5a, Cdkn2c, Insig1, Agpat5, Tpm3, Cripto, Rps27a, Maff, Clhc1, Dnajb1, Tom1, Swap70, Spag1,
Ppp3cb, Micu3, Ier2, Adss, Atxn2l, Rnf44, Pcbp2, Wdr36, Spg21, Pfn4, Tmem129, Tacc3, Larp1, Tent4b, Ift46, Asap3, Lmna, Lmbr1, Uba6, Smim10l1, Fadd, Zfp982, Mga, Rpl6, Psmd3,
Gpcpd1, Efcab14, Ube2q2, Rad50, Pdcd2, Rcbtb1, Cdx1, Actg1, Zdhhc1, Plscr1, Bicd1, Zfp560, Impdh2, Nhsl3, Msh3, Dhfr, Nrbp1, Brd3os, Caprin1, Bud13, Heatr6, Cep135, Pdpk1, Syt7, Mast1,
Adck2, Usp22, Dram2, Cept1, Zcrb1, Pphln1, Caprin2, Yap1, Rab11a, Mfsd8, Iba57, Def8, Rxylt1, Hspa4, Gm51573, Amacr, Paip2b, Man2b2, Srsf3, Tbc1d14, Utp14b, Steap1, Sesn1, Isy1, Dzip1l,
Bcl7b, Acsl3, Abhd18, Commd2, Ccnb2, Txnip, Slc27a3, Esco1, 3110040N11Rik, Clcn3, Bnip1, 2510002D24Rik, Mast2, Gm13287, Rpl27a, Adra1b, Nop14, Grk4, Zfp398, Ctnnal1, Aasdh, Tcf4, Fdxacb1, Zfp781a, Cct4,
Cfap68, Ttc4, Ints7, H2bc14, Dtl, Stxbp5l, Anapc10, Abce1, Hnrnpf, Cdk20, Cand1, Slc2a1, Notch2, Lypla1, Zfp282, Sppl2a, Sema4b, Camsap3, Rwdd3, L1td1, Desi2, Cluh, Ndfip1, Galnt11, Dscc1,
Prr7, Pradc1, Eps15, Cct7, Trappc6b, Tomt, Rock2, Lamtor1, Kdm3a, Jtb, Uhrf1, Tbc1d20, Fth1, Nbeal1, Ddx20, Ccm2, Setd2, Slc44a1, Cfap20dc, Sp4, Rpsa, Aph1b, Abhd10, Serpinb6a, Otud7b
